# retinoic acid receptor signaling pathway

Organism: Bos taurus
Source: Gene Ontology annotations
Aspect: biological process
Evidence codes: IBA biological aspect of ancestor; IEA electronic annotation; ISS sequence or structural similarity

A nuclear receptor-mediated signaling pathway initiated by a retinoic acid binding to an intracellular receptor of the nuclear receptor protein family, and ending with regulation of a downstream cellular process, e.g. transcription.

Genes annotated directly (6):
- PPARG (peroxisome proliferator activated receptor gamma): involved in, ISS
- THRB (thyroid hormone receptor beta): involved in, IBA
- RXRG (retinoid X receptor gamma): involved in, IBA
- SNW1 (SNW domain containing 1): involved in, ISS; IEA
- RARA (retinoic acid receptor alpha): involved in, IEA; IBA
- ACTN4 (actinin alpha 4): involved in, ISS

Genes annotated directly: involved in, IEA (7):
ESRRG, RARB, PTF1A, NCOA3, RXRA, RARG, NR1D2

Identifier: GO:0048384
Synonyms: nuclear receptor-mediated retinoic acid signaling pathway; RAR signaling pathway; retinoic acid receptor signalling pathway
Parent terms: is a hormone-mediated signaling pathway; is a nuclear receptor-mediated signaling pathway
